# endoplasmic reticulum polarization

Organism: Bos taurus
Source: Gene Ontology annotations
Aspect: biological process
Evidence codes: IEA electronic annotation

The endoplasmic reticulum organization process that results in the structure of the endoplasmic reticulum being oriented in the cell. Endoplasmic reticulum polarization serves as a mechanism to compartmentalize cellular activities and to establish cell polarity.

Genes annotated directly (1):
- SHTN1 (shootin 1): involved in, IEA

Identifier: GO:0061163
Synonyms: ER polarization
Parent terms: is a endoplasmic reticulum organization
